# ZNF804A (zinc finger protein 804A)

Organism: Homo sapiens
Source: ChEA3 tissue library, other lower GI
Content: genes co-expressed with the factor in samples of this tissue

Co-expressed genes (300):
BNC2, FAT4, HS3ST5, INA, ANOS1, CDK6, ZFHX4, PCDH18, KCNT2, NECTIN3, ST6GALNAC3, SEMA3A, SH3GL3, RBMS3, PDE5A, TMOD2, FBN1, KIAA0408, GAB1, PKIA, PLAG1, SLC5A7, TMEM178B, FBN2, BNC1,
FOXP2, MPDZ, FSTL1, GFRA1, NCAM2, PPP1R3C, SACS, DRP2, AKAP12, IL1RAPL1, ANKRD50, ANK2, SEMA3D, DSEL, PHLDB2, EDIL3, FAT3, STOX2, ZDBF2, ROBO1, KLF12, MYT1, ELAVL4, KCNQ5, MEIS2,
ADGRL3, ALK, PTPRD, APC, PEG10, MYO1B, PANX1, GSK3B, ANKMY2, MAP2, TUSC3, ZNF518B, PBX3, CDK14, RP11-119H12.4, NR3C1, PDGFD, TENM3, SLITRK6, PGAP1, MDFIC, PBX1, CAMK4, FERMT2, DGKI,
HMGA2, PLSCR4, CCDC88A, ZNF521, PTPRZ1, SGO1P1, DSE, ZEB2, DDAH1, GLYATL1P2, CNTN6, KITLG, LAMA4, SOX11, NDUFB4P2, SCRN1, TENM1, SH3GL2, CH17-164J11.1, IPO5, BICC1, TATDN2P3, LIFR, NRK, TMEM131L,
LNPK, RFX7, SORCS3, FAM171B, RBM17P2, CEP170, TP53BP2, LDHAL6DP, MTND6P32, RIMS3, RARB, BMPR2, COL5A2, CKAP5, ASCL1, MAML2, NFU1P2, ADGRG6, IGFBPL1, NUDT4, RP11-292B8.2, SNTB1, SEMA3C, MEST, RBPJ,
LRRTM3, SEPTIN14P12, FAT1, MEOX2, RP11-556O9.3, SOX2, RALGPS2, FRMPD4, TMEFF2, HADHAP1, TEX15, SAMTOR, IARS1, WASF3, RP11-777B9.1, ARPP21, AJUBA, CTNNA3, CAND1, RBM17P3, EEIG2, WDFY1, GNB4, MAP1B, RP6-60B16.1,
CPNE8, ZNF229, RAB3C, CNTNAP2, KLHL15, GAS2L3, PLS3, DCX, ATP7A, KIF5C, DOCK11, SLITRK1, ZFR, PFN2, TSPYL5, IGF2BP2, SERTAD2, PPP2R3A, AKT3, MARCKS, CBL, MTMR2, GRIK3, CTB-56J15.1, LRRN3,
PYGO1, ZNF697, EXOC2, FIGN, SNRPGP12, METTL21C, RP11-160H12.3, MYLK, ADGRL2, NEXMIF, ZNF281, H1-6, SGCD, PRKACB, MAPK10, VAT1L, ADNP2, ANO6, SLC49A4, OR5P2, N4BP2, AP000857.2, NOL4, PLOD2, SYDE2,
RP11-311B14.1, CDC42BPA, TMEM38B, MPZL1, CADM2, PDE3B, ROR1, RHOBTB3, SCN9A, MACIR, PHOX2B, RAB23, ARHGAP5, DPYSL2, DLX2, TAB2, DLC1, EIF4B, NID2, ARHGAP31, CALU, AC021876.4, RAPGEF2, TXNP5, ZNF804B,
MID2, PDE1C, ASAP2, DNAJA1P4, TBX18, MAPRE2, TAGLN3, TBC1D5, ZIK1, EFCAB14, TEX47, DMRTA2, RBFOX2, RTL9, PARD3B, CDH19, AGKP1, SKP2, RPS3AP42, DSCAM, HMGCLL1, TMPRSS11A, CD109, KCNH7, RECK,
CACHD1, OR5P3, RGMB, RAB22A, PPP1R3A, DPPA2P1, LYPD6, ARID2, HMGN1P2, RBM17P1, HNRNPCP6, SOCS5, KLHL4, SNX18, TNPO1, NPM1, SCN7A, TANC2, SENP1, MTRNR2L11, RP11-598P20.3, IL1RAPL2, ZBTB39, ANKRD20A10P, NCKAP5,
PALM2AKAP2, IGF2BP3, GLI3, CTD-2146O16.1, BLTP3B, PAICSP4, PEG3, POU2F1, RPE65, RPL17P19, STMN2, EML5, NWD2, SYT11, MKX, CDY4P, KIDINS220, PSD3, RP11-269G24.8, GPRASP2, PDGFC, OGN, TNS3, SLC38A1, NRG1
